angiogenesis involved in coronary vascular morphogenesis
Macaca mulatta, Gene Ontology annotations

Blood vessel formation in the heart when new vessels emerge from the proliferation of pre-existing blood vessels.

Identifier: GO:0060978
Synonyms: angiogenesis involved in cardiac vascular morphogenesis; angiogenesis involved in heart vascular morphogenesis; coronary blood vessel angiogenesis; coronary vasculature angiogenesis
Parent terms: is a angiogenesis; part of coronary vasculature morphogenesis
Child terms with annotated genes: cell migration involved in coronary angiogenesis (1)
Aspect: biological process
Evidence codes: IEA electronic annotation

Genes annotated directly (1):
- TGFBR1 (transforming growth factor beta receptor 1): involved in, IEA

Further genes annotated to more specific terms (1):
PDGFRB
